Disease: impulse control disorder
Species: Danio rerio
Database: Alliance of Genome Resources disease annotations
Description: A disease of mental health that involves a failure to resist an impulsive act or behaviour that may be harmful to self or others.
Identifier: DOID:10937
Synonyms: disruptive, impulse control, and conduct disorders
Parent terms: is a disease of mental health
Child terms with annotated genes: trichotillomania (2); Brunner syndrome (1); pathological gambling (7); intermittent explosive disorder (2)
Evidence codes: IEA electronic annotation

Associated genes (4):
- oxtra (oxytocin receptor a): implicated via orthology, IEA based on OXTR (Hsa)
- oxtrb (oxytocin receptor b): implicated via orthology, IEA based on OXTR (Hsa)
- prl (prolactin): implicated via orthology, IEA based on PRL (Hsa)
- prl2 (prolactin 2): implicated via orthology, IEA based on PRL (Hsa)

Further genes annotated to more specific terms (10):
drd4-rs, drd4a, hoxb8a, drd4b, maoa, hoxb8b, comtb, comta, htr2aa, htr2ab
